Organism: Homo sapiens
Source: Probes & Drugs

Targets (5):
- DRD2 (dopamine receptor D2): biochemical pActivity 5.06
- HTR6 (5-hydroxytryptamine receptor 6): biochemical pActivity 5.3
- HTR2A (5-hydroxytryptamine receptor 2A): biochemical pActivity 5.3
- HTR7 (5-hydroxytryptamine receptor 7): biochemical pActivity 5.3
- SLC6A3 (solute carrier family 6 member 3): biochemical pActivity 6.46

Compound: RIMCAZOLE
